GO term: succinate-CoA ligase activity
Species: Macaca mulatta
Database: Gene Ontology annotations
Description: Catalysis of the reaction: succinate + CoA + nucleotide triphosphate = nucleotide diphosphate + phosphate + succinyl-CoA.
Identifier: GO:0004774
Parent terms: is a CoA-ligase activity
Child terms with annotated genes: succinate-CoA ligase (ADP-forming) activity (3); succinate-CoA ligase (GDP-forming) activity (2)
Aspect: molecular function
Evidence codes: IEA electronic annotation

Genes annotated directly (1):
- SUCLG1 (succinate-CoA ligase GDP/ADP-forming subunit alpha): enables, IEA

Further genes annotated to more specific terms (2):
SUCLA2, SUCLG2
